# nicardipine

Organism: Homo sapiens
Source: DSigDB
Evidence: approved drug, ChEMBL activity

Targets (6):
- ATAD5 (ATPase family AAA domain containing 5): Potency 16353.5 nM
- ATXN2 (ataxin 2): Potency 35481.3 nM; Potency 19952.6 nM
- CBX1 (chromobox 1): Potency 22387.2 nM
- DRD1 (dopamine receptor D1): Potency 7079.5 nM
- EHMT2 (euchromatic histone lysine methyltransferase 2): Potency 29934.9 nM
- MTOR (mechanistic target of rapamycin kinase): Potency 18492.7 nM
